Cone bipolar cells, Eye
Homo sapiens, ScType database

Tissue: Eye

Expressed markers (21):
- SCGN (secretagogin, EF-hand calcium binding protein)
- PCP4 (Purkinje cell protein 4)
- LRIT2 (leucine rich repeat, Ig-like and transmembrane domains 2)
- VSX2 (visual system homeobox 2)
- TJP2 (tight junction protein 2)
- SLC1A2 (solute carrier family 1 member 2)
- RCVRN (recoverin)
- GNAS (GNAS complex locus)
- VSX1 (visual system homeobox 1)
- MIP (major intrinsic protein of lens fiber)
- GABRA1 (gamma-aminobutyric acid type A receptor subunit alpha1)
- CABP5 (calcium binding protein 5)
- GJD2 (gap junction protein delta 2)
- GRIA4 (glutamate ionotropic receptor AMPA type subunit 4)
- SLC1A7 (solute carrier family 1 member 7)
- Car8
- LHX4 (LIM homeobox 4)
- OTX2 (orthodenticle homeobox 2)
- GNB3 (G protein subunit beta 3)
- LHX3 (LIM homeobox 3)
- ISL1 (ISL LIM homeobox 1)
